Organism: Mus musculus
Source: miEAA, GO Annotations indirect mature

microRNAs (12):
- mmu-miR-297a-5p
- mmu-miR-136-5p
- mmu-miR-15a-5p
- mmu-miR-29b-3p
- mmu-let-7b-5p
- mmu-miR-340-5p
- mmu-miR-125b-5p
- mmu-miR-124-3p
- mmu-miR-362-5p
- mmu-miR-674-5p
- mmu-miR-3473d
- mmu-miR-181b-5p

microRNA set: negative regulation of mitochondrial outer membrane permeabilization involved in apoptotic signaling pathway (GO:1901029)
